GO term: cell communication by electrical coupling involved in cardiac conduction
Species: Bos taurus
Database: Gene Ontology annotations
Description: The process that mediates signaling interactions between one cell and another cell by transfer of current between their adjacent cytoplasms via intercellular protein channels and contributes to the process of cardiac conduction.
Identifier: GO:0086064
Parent terms: is a cell communication by electrical coupling; is a cell communication involved in cardiac conduction
Child terms with annotated genes: atrial cardiac muscle cell to AV node cell communication by electrical coupling (1); AV node cell to bundle of His cell communication by electrical coupling (2); bundle of His cell to Purkinje myocyte communication by electrical coupling (1)
Aspect: biological process
Evidence codes: IEA electronic annotation

Genes annotated directly (1):
- GJA5 (gap junction protein alpha 5): involved in, IEA

Further genes annotated to more specific terms (1):
GJC1
